Gene list: cellular response to nerve growth factor stimulus
Species: Homo sapiens
Database: Harmonizome dataset GO Biological Process Annotations
Description: A process that results in a change in state or activity of a cell (in terms of movement, secretion, enzyme production, gene expression, etc.) as a result of a nerve growth factor stimulus. (Gene Ontology, GO_1990090)
Link: http://amigo.geneontology.org/amigo/term/GO:1990090
Set type: biological process
Association: gene-biological process associations from curated gene annotations
Measurement: association by literature curation

Genes (15):
- RAB35 (RAB35, member RAS oncogene family)
- BDNF (brain derived neurotrophic factor)
- NTRK2 (neurotrophic receptor tyrosine kinase 2)
- RAPGEF1 (Rap guanine nucleotide exchange factor 1)
- NTRK1 (neurotrophic receptor tyrosine kinase 1)
- RAP1A (RAP1A, member of RAS oncogene family)
- MAGI2 (membrane associated guanylate kinase, WW and PDZ domain containing 2)
- CALCA (calcitonin related polypeptide alpha)
- KIDINS220 (kinase D interacting substrate 220)
- EHD1 (EH domain containing 1)
- STMN2 (stathmin 2)
- MICALL1 (MICAL like 1)
- CIB1 (calcium and integrin binding 1)
- RAPGEF2 (Rap guanine nucleotide exchange factor 2)
- ACAP2 (ArfGAP with coiled-coil, ankyrin repeat and PH domains 2)
